EPHB4-related lymphatic-related hydrops fetalis
Homo sapiens, Orphanet rare diseases and associated genes

A rare primary lymphedema characterized by a highly variable lymphatic phenotype ranging from severe lymphatic-related hydrops fetalis, which may cause perinatal demise or fully resolve to become completely asymptomatic, to a mild presentation in older patients with persistent varicose veins, peripheral edema, and impaired lymph drainage in the lower limbs. Atrial septal defect has been described in association and may be the only anomaly in some patients.

Identifier: ORPHA:568065
Parent terms: is a Rare atrial defect and interatrial communication; is a Primary lymphedema with systemic or visceral involvement

Associated genes (1):
- EPHB4 (EPH receptor B4): disease-causing germline mutation(s), PMID:27400125
